Disease: fetal akinesia deformation sequence syndrome 3
Species: Caenorhabditis elegans
Database: Alliance of Genome Resources disease annotations
Description: A fetal akinesia deformation sequence that has material basis in homozygous or compound heterozygous mutation in the DOK7 gene on chromosome 4p16.3.
Identifier: DOID:0111376
Synonyms: FADS3; fetal akinesia deformation sequence 3
Parent terms: is a autosomal recessive disease; is a fetal akinesia deformation sequence syndrome
Evidence codes: IEA electronic annotation

Associated genes (1):
- soc-3 (PH domain-containing protein): implicated via orthology, IEA based on DOK7 (Hsa)
